# ONECUT3 (one cut homeobox 3)

Organism: Homo sapiens
Source: ChEA3 tissue library, hematopoietic
Content: genes co-expressed with the factor in samples of this tissue

Co-expressed genes (300):
PDE4C, NPFFR1, MOGAT3, HAP1, DNAL1, HAMP, TSPAN10, SLC28A2, ZNF382, ARHGEF4, KCTD19, RP11-492D6.3, BCAS4, GLB1L3, CHST6, SSTR2, MOBP, TMEM130, TCF23, RIMS2, GGT6, PLPP2, GTF2IRD2, FBXO27, DRAXIN,
DENND2A, SLC16A10, PRKN, CCR4, WDR17, ADAM29, HERC2P8, BEND2, SLC52A1, ZNF843, PLA2G4C, WTIP, HTR3B, C2orf92, CPT1C, SCRG1, TACC2, HERC2P5, CYP3A43, HMGB1P39, CA5A, ZSCAN4, CFAP74, TSLIG3C, TERB1,
MYO15A, GHR, RP1-296G17.3, MAS1, SLC7A14, RP11-307A17.2, SCIN, ZNF793, KIR3DX1, DNAH7, SAMD5, CCDC40, SLC29A4, SHISA9, PCDHB1, MYH7B, HCAR1, CA14, AC016712.1, IQANK1, SYNPO2L, MAST1, ZNF713, TLCD2, SULT2A1,
PIGR, TFAP4, A1BG, AC008132.13, BMPR1A, CCDC27, SLC24A2, AC073065.3, VSTM4, SLC51A, RFTN2, SPIRE2, RP11-15G8.1, ATP6V0D2, NOS2P3, L2HGDH, LHFPL5, PRR27, RHBG, FER1L4, MANSC1, SIM2, USHBP1, WNT9B, DOCK8-AS1,
SLC1A6, ZNF716, RPLP0P2, PNPLA3, KCNH6, FBXO48, C5AR2, GTF2IRD1, FFAR4, RND1, F2RL3, TRIM73, RP1-34L19.1, MEIOC, PRSS27, MPLKIP, PGBD5, STMND1, ZNF969P, SH2D3A, CA6, RP5-961K14.2, KSR2, ABHD12B, ADGRF1,
LGI1, MCMDC2, CYP27C1, ZNF774, CAMK2B, STRA6, CNKSR3, SYP, C3orf70, PCDHB13, MRPS17P1, AC110926.4, FUT2, LRRC74B, MDS2, RP11-484L7.1, CTB-147N14.7, AC009947.2, RP11-105L10.1, RP11-529J17.5, IGHVII-62-1, FXYD6P3, RP11-17E15.1, RP11-627K11.5, AC005042.1,
AC006499.9, AC007322.5, AC008622.1, AC008641.1, AC011380.1, AC012363.1, AC016734.1, AC018902.1, AC022210.1, AC026449.1, AC055866.1, AC069499.1, AC073130.2, AC091304.1, AC098784.1, AC104581.1, AC105009.1, AC126407.1, AL049872.1, AL138751.1, AL158839.1, AL356135.1, AP001888.1, CR759815.1, CR847794.1,
CT476828.15, CT476828.7, CT476828.8, CTD-2031P19.4, GU182354.5, GU182358.3, HCG19P, IGHD1-1, IGHD1-14, IGHD1-20, IGHD1-26, IGHD1-7, IGHD1OR15-1A, IGHD1OR15-1B, IGHD2-21, IGHD4-11, IGHD4-17, IGHD4-23, IGHD4-4, IGHD4OR15-4A, IGHD4OR15-4B, IGHD5-12, IGHD5-18, IGHD5-24, IGHD5-5,
IGHD5OR15-5A, IGHD5OR15-5B, IGHD6-13, IGHD6-19, IGHD6-25, IGHD6-6, IGHD7-27, IGHV1OR16-2, IGHVIII-22-2, KRT18P53, NMTRS-TGA3-1, RP1-66C13.2, RP11-145M9.2, RP11-157B13.10, RP11-23E10.5, RP11-324E6.8, RP11-395E19.5, RP11-432M8.4, RP11-435I10.6, RP11-467N20.8, RP11-552E4.4, RP6-166C19.17, RP6-166C19.18, RP6-166C19.20, RP6-166C19.23,
RPL41P5, TRBD1, TRDD1, TRDD2, TRDD3, TSPY16P, USP9YP22, USP9YP24, WI2-1043J20.1, AC087651.1, GS1-388B5.8, TSPY21P, RP11-483E23.12, RP11-536P16.11, CH17-184J24.5, AC087499.8, RP11-111M22.2, AC063956.1, AC063956.2, CT47A6, CTD-2057D4.2, RP11-507A3.1, RP13-177J6.1, RP13-177J6.2, TRAPPC2P9,
RP1-37N7.7, ZDHHC8BP, ELOCP13, CTD-2579N5.4, RP5-1193P9.2, RP11-42I10.3, TSPY18P, TSPY19P, RP11-485B17.12, KRTAP9-11P, CYP3A137P, KSR1P1, AC006335.10, CH17-223I5.7, GU182354.3, AP000351.4, DUX4L12, AC010154.2, RP11-790L1.3, RP4-608O15.3, RP11-1236K1.11, KRTAP5-14P, AL135842.1, RP11-492L8.1, RP11-568A7.1,
RP11-153F5.2, RP11-564H18.1, RP6-166C19.12, RP6-166C19.13, RP6-166C19.15, RP6-166C19.16, RP6-166C19.19, RP6-166C19.21, RP1-202I21.3, PRAMEF28P, RPS27AP14, REXO1L4P, DACT3, RP11-932O9.3, SLC25A1P2, RP11-373F14.2, RP5-1014O16.9, RP11-160K17.1, PROSER3, OR9G2P, RP1-138A5.2, RP1-232L24.5, AC137527.2, ELOCP5, GU182353.5
